Organism: Saccharomyces cerevisiae S288C
Source: Saccharomyces Genome Database phenotype annotations

Genes whose perturbation gives this phenotype (1):
- YBL036C (pyridoxal phosphate homeostasis protein): null, classical genetics, ethanol PMID:37451483; null, classical genetics, glucose PMID:37451483; null, classical genetics, oleate PMID:37451483

Phenotype: chemical compound accumulation: increased (pyridoxamine 5'-phosphate)
Parent terms: is a chemical compound accumulation: increased
